# geranylgeranyl diphosphate catabolic process

Organism: Macaca mulatta
Source: Gene Ontology annotations
Aspect: biological process
Evidence codes: IEA electronic annotation

The chemical reactions and pathways resulting in the breakdown of geranylgeranyl diphosphate.

Genes annotated directly (1):
- PLPP6 (phospholipid phosphatase 6): involved in, IEA

Identifier: GO:1902247
Synonyms: geranylgeranyl diphosphate breakdown; geranylgeranyl diphosphate catabolism; geranylgeranyl diphosphate degradation
Parent terms: is a phospholipid catabolic process; is a terpenoid catabolic process; is a geranylgeranyl diphosphate metabolic process
